GABA B receptor activation
Homo sapiens, Harmonizome dataset Reactome Pathways 2024

Link: https://reactome.org/PathwayBrowser/#/R-HSA-977444
Set type: pathway
Association: protein-pathway associations from curated pathways
Measurement: association by literature curation

Genes (43):
KCNJ6, KCNJ10, GNAI3, GNB5, GNG10, GNG7, GNAL, KCNJ4, ADCY9, GNAI2, ADCY3, GNAI1, GNG13, GNG5, GNG4, ADCY7, KCNJ2, KCNJ12, GNB2, GABBR1, GNGT2, GABBR2, ADCY1, ADCY4, GNG11,
KCNJ5, ADCY2, ADCY5, GNG3, KCNJ9, KCNJ15, ADCY6, KCNJ3, GNB1, GNG8, GNGT1, GNAT3, GNB3, GNG2, KCNJ16, ADCY8, GNG12, GNB4
